# MP_PULMONARY_NECROSIS

Organism: Mus musculus
Source: MSigDB 2026.2.Mm, Mammalian Phenotype Ontology

morphological changes resulting from pathological death of pulmonary tissue; usually due to irreversible damage

Members (7):
Alox8, Dpp4, Nedd4l, Pdcd1, Prdx6, Stat1, Vsir

Exact source: MP:0010857
